# Predominant cell, Muscle

Organism: Mus musculus
Source: CellMarker 2.0
Tissue: Muscle
Condition: normal

Marker genes (2):
- Myf5 (myogenic factor 5): experiment (PMID 32375047)
- Cd82 (CD82 antigen): experiment (PMID 32375047)

Papers: Interstitial Cell Remodeling Promotes Aberrant Adipogenesis in Dystrophic Muscles. Cell reports 2020 (PMID 32375047)
